Gene list: TG(22:1(13Z)/22:2(13Z,16Z)/18:3(6Z,9Z,12Z))
Species: Homo sapiens
Database: Harmonizome dataset HMDB Metabolites of Enzymes
Link: http://www.hmdb.ca/metabolites/HMDB51751
Set type: metabolite
Association: protein-metabolite associations by manual literature curation
Measurement: association by literature curation

Genes (34):
APOA1, APOA4, APOA5, APOB, APOC3, APOE, CD36, CEL, CES1, CETP, CPT1A, CPT1B, CPT2, DGAT1, DGAT2, LIPA, LIPC, LIPE, LIPF, LIPG, LPL, MGLL, MOGAT1, MOGAT2, MOGAT3,
MTTP, P4HB, PLB1, PNLIP, PNLIPRP1, PNLIPRP2, PNPLA3, PNPLA4, SLC27A1
